Organism: Caenorhabditis elegans
Source: WormBase anatomy annotations

Genes expressed here (2):
- egl-18 (Putative transcription factor egl-18): WBPaper00004833
- elt-6 (Transcription factor elt-6): WBPaper00004833

Structure: MSaapapap
embryonic cell
Identifier: WBbt:0005996
Parent terms: is a apoptotic cell; is a embryonic cell
